eukaryotic translation initiation factor 2B complex
Caenorhabditis elegans, Gene Ontology annotations

A multisubunit guanine nucleotide exchange factor which catalyzes the exchange of GDP bound to initiation factor eIF2 for GTP, generating active eIF2-GTP. In humans, it is composed of five subunits, alpha, beta, delta, gamma and epsilon.

Identifier: GO:0005851
Synonyms: eIF-2B; eif2B
Parent terms: is a guanyl-nucleotide exchange factor complex; part of cytoplasm
Aspect: cellular component
Evidence codes: IBA biological aspect of ancestor; ISS sequence or structural similarity

Genes annotated directly (5):
- eif-2Balpha (Translation initiation factor eIF2B subunit alpha): part of, IBA; ISS PMID:27023709
- eif-2Bbeta (Translation initiation factor eIF2B subunit beta): part of, IBA
- eif-2Bdelta (Translation initiation factor eIF2B subunit delta): part of, IBA
- eif-2Bepsilon (Translation initiation factor eIF2B subunit epsilon): part of, IBA
- eif-2Bgamma (Translation initiation factor eIF2B subunit gamma): part of, IBA; ISS PMID:27023709
